# lead ion transmembrane transporter activity

Organism: Bos taurus
Source: Gene Ontology annotations
Aspect: molecular function
Evidence codes: IBA biological aspect of ancestor

Enables the transfer of lead (Pb) ions from one side of a membrane to the other.

Genes annotated directly (2):
- LOC112441543 (natural resistance-associated macrophage protein 2-like): enables, IBA
- SLC11A2 (solute carrier family 11 member 2): enables, IBA

Identifier: GO:0015094
Parent terms: is a metal ion transmembrane transporter activity
